Tissue expression cluster 44: Bone marrow - Nuclear processes
Homo sapiens, Human Protein Atlas

Genes (361):
HJURP, PPIG, DNAJC9, RPIA, HNRNPD, TRIB1, DDX60L, PMAIP1, GAS2L3, RMP24, RNF6, MDM2, H2AC4, CCNK, FBXO7, VPS53, MTF1, IKZF5, HMGA2, TROAP, GDAP2, PRMT2IP, PLEKHF2, DCTN5, KLHL15,
RBL1, H2BC17, HNRNPH1, MIS18BP1, HIF1A, SMG7, MTERF1, GNA13, CDCA5, ORC1, SRPK1, MTFR2, FHIP2A, ZBTB1, CCNE1, DEK, CNPY3, UVRAG, AKAP8L, CKS2, C21orf58, APAF1, IMPA1, H2AC12, ELF1,
KEL, E2F2, GTF2B, YPEL5, PDCD10, THUMPD3, ATP11B, OSER1, MAP3K2, PIWIL4, TNRC6B, PLAGL2, ANKRD61, BNIP1, TRIM13, H2BC3, ENSG00000284956, CH25H, H2BC13, IQGAP3, CENPW, POLE2, ZFY, SNRPF, RFX8,
VPS13A, SDE2, BRIX1, XRN1, ITSN2, CRCP, SF3B6, H2AC13, SBNO1, CDC25A, C3orf38, ZFP91, CASP2, SAAL1, KDM5A, BNIP2, DNAH1, ABHD13, CCNT1, H2BC10, ATAD5, RNF139, KLHL28, H2BC14, CHD2,
TOP1, EIF4A1, MKRN1, H1-5, DHX8, ZGRF1, CLNS1A, USP12, PDIK1L, PPP1R15B, TEDC2, WDR74, VTI1A, CHAF1A, SERTAD2, CDKN2AIP, VCPIP1, SRSF3, H2AC14, PPP4R2, TAF9, CBX4, RTRAF, H3C1, REL,
HIPK1, RFWD3, H2AZ2, DDX11, FAM204A, SRP19, GATAD2A, BRPF1, HNRNPK, CDCA4, SMAP1, MYBL2, LSM5, PPP1CC, SENP5, PCNA, MARCHF8, ZNF492, KNTC1, TRPM2, BLOC1S6, EXO1, NIP7, SPN, H3C2,
CDH3, MCM5, WRAP53, ARHGAP26, MOB1B, NIN, WBP11, SLU7, FOXN2, SLBP, RAB8B, PLK4, RANBP6, PRC1, MPP1, CKAP2, B3GNT2, SUV39H1, CDC40, ADNP2, SFPQ, FAM76B, HEMGN, ASB7, ABI1,
GPATCH2L, SNRPA1, ARID4A, ANKRD18A, ZNF451, H3-3A, C6orf163, MAGOH, LYST, USP32, ARRDC3, RGPD6, H4C3, HYAL3, ZC3H15, AP3S1, HMGB1, CCNE2, ZBTB21, XRCC2, HMGB2, RBM22, AZIN1, PTPN2, ANP32B,
UTP15, YRDC, NRAS, CYLD, CENPN, YEATS4, UBE2S, ZUP1, IKZF1, PRIM1, PTGER4, ZNF367, H3C3, U2AF1, ZNF850, MPHOSPH9, H3C11, USP4, PIK3CG, HAUS2, EAF2, BRAF, RLIM, FBXO33, RP2,
MAPRE1, BCAS2, RFC2, HSPA14, SELENOT, SUB1, TMEM183A, HMGN2, SRSF7, SLC25A51, TMEM170A, DAZAP2, H2AC11, PHF5A, MED13, PNRC2, CDT1, LRRC40, POLE, CDC123, HDIP1, H2AC8, PCLAF, SPC24, BCLAF1,
MAZ, IFIT2, EAPP, TFDP1, H2AC17, MDM4, TCEANC, SLC22A16, SKA1, AGO3, TRA2B, SSB, DTYMK, TRGJP2, RNF168, BOLA2-SMG1P6, EAF1, ATXN7L2, PPIL3, RFC5, NUFIP2, SFT2D2, MLNR, RBM7, HAUS1,
RBM27-POU4F3, LCOR, SHLD1, CDK12, USP42, TPP2, BACH1, POLD1, EME1, NOP58, ARL4C, UHMK1, TLE4, TOPORS, CCNJ, HIVEP1, TCP1, MGAT4A, HYCC2, MIER1, PAPOLA, FAM53C, CIRSR, MOB1A, CLSPN,
NME8, RNF138, MASTL, RFESD, PTPN22, ZNF281, DNAJC2, ZNF724, DDX3Y, JARID2, RBM34, ACTR5, RBM15, SOX6, FAM133B, CIB3, ZNF800, KAT7, BACC1, BUD23, HROB, ZNF878, MCM2, SUPT4H1, EMB,
ARHGAP11B, HNRNPA1L2, RGPD8, TONSL, MSL2, TFAM, ERH, SLC25A21, GFI1, CCNYL1B, PNPLA8, PAXBP1, HNRNPC, H4C2, CENPU, SNRPE, H3C7, ALYREF, SNRPB2, UBN1, H4C5, HESX1, SPINK9, IGLL1, ENSG00000258529,
CEP152, PDZD8, SHLD3, FBXO5, H2BC6, PRPF40A, E2F1, PSPC1, EIF2AK1, RECQL4, SCLT1
